Organism: Homo sapiens
Source: Alliance of Genome Resources disease annotations
Evidence codes: IAGP association of genotype and phenotype

Associated genes (1):
- TDO2 (tryptophan 2,3-dioxygenase): implicated, IAGP

Disease: familial hypertryptophanemia
An amino acid metabolic disorder characterized by elevated urine and plasma tryptophan levels that has material basis in homozygous or compound heterozygous mutation in the TDO2 gene on chromosome 4q32.1.
Identifier: DOID:0111703
Synonyms: Hypertryptophanemia; HYPTRP
Parent terms: is a autosomal recessive disease; is a amino acid metabolic disorder
